Phenotype: decreased susceptibility to Orthomyxoviridae infection
Species: Mus musculus
Database: Mouse Genome Informatics, Mammalian Phenotype annotations of single-gene genotypes
Description: decrease in the likelihood that an organism will develop ill effects from infection with a Orthomyxoviridae virus or from components of or toxins produced by a Orthomyxoviridae virus
Identifier: MP:0020947
Synonyms: resistance to Orthomyxoviridae viral infection
Parent terms: is a decreased susceptibility to Riboviria infection; is a abnormal susceptibility to Orthomyxoviridae infection
Child terms with annotated genes: decreased susceptibility to Orthomyxoviridae infection induced morbidity/mortality (5)

Genes whose perturbation gives this phenotype (11):
- Lsm3 (LSM3 homolog, U6 small nuclear RNA and mRNA degradation associated): Lsm3<em1Caox>/Lsm3<em1Caox> PMID:29706547
- Padi4 (peptidyl arginine deiminase, type IV): Padi4<tm1.1Kmow>/Padi4<tm1.1Kmow> PMID:21779371
- Havcr2 (hepatitis A virus cellular receptor 2): Havcr2<tm1Bmed>/Havcr2<tm1Bmed> PMID:22875804
- Olah (oleoyl-ACP hydrolase): Olah<em1Kedk>/Olah<em1Kedk> PMID:39137778
- Wfdc1 (WAP four-disulfide core domain 1): Wfdc1<tm1Bcm>/Wfdc1<tm1Bcm> PMID:25219356
- Tmprss2 (transmembrane protease, serine 2): Tmprss2<tm1Psn>/Tmprss2<tm1Psn> PMID:31099738; Tmprss2<tm1Psn>/Tmprss2<tm1Psn> PMID:24348248
- Tlr4 (toll-like receptor 4): Tlr4<tm1Aki>/Tlr4<tm1Aki> PMID:18423196
- Ticam1 (TIR domain containing adaptor molecule 1): Ticam1<tm1Aki>/Ticam1<tm1Aki> PMID:18423196
- Ncf1 (neutrophil cytosolic factor 1): Ncf1<m1J>/Ncf1<m1J> PMID:18423196
- Igdcc4 (immunoglobulin superfamily, DCC subclass, member 4): Igdcc4<em1Bcgen>/Igdcc4<em1Bcgen> PMID:34871331
- Ccl3 (C-C motif chemokine ligand 3): Ccl3<tm1Unc>/Ccl3<tm1Unc> PMID:11875005

Further genes annotated to more specific terms (1):
Ncr1
